NCOA1 (nuclear receptor coactivator 1)
Homo sapiens, ChEA3 tissue library, osteoblast

Content: genes co-expressed with the factor in samples of this tissue

Co-expressed genes (300):
NF1, BPTF, QKI, NIPBL, RFX7, SPTAN1, RNF38, SON, ZNF318, TJP1, ZKSCAN8, SETD2, WNK1, MIA3, SCAF8, MAP3K7, PDS5A, TAOK1, KCTD3, ATXN7, NR2C2, TEAD1, PAXBP1, SLC12A2, NUFIP2,
KMT2A, ARHGEF12, EP300, ANKRD17, VDAC1P8, WWC2, SCAF11, YTHDC2, PRRC2C, PUM1, NSD3, TAF1, PGAP1, CNOT6L, DCAF16, TTBK2, MIDEAS, RBM26, INPP4A, RAD23B, ZNF621, UBE4A, TASOR, BRD10, GPATCH8,
ZNF304, RBFOX2, FOXJ3, NSD1, NKTR, ETAA1, SLF2, ZC3H11A, PHIP, POU2F1, RBM33, TTC28, ASH1L, SPTBN1, OTUD4, SMCHD1, USP24, MYSM1, SMG1, REV1, KIAA0232, TOP2B, THOC2, PPM1A, GSK3B,
LPGAT1, CPNE3, TACC1, HIPK1, SOS1, SP1, MED13, GAPVD1, BTAF1, UBN2, RP13-33H18.1, FBXW2, PIAS1, RALGAPB, DICER1, MTX3, RAPGEF2, FKTN, ZNF354C, ALS2, ARID2, TRAPPC11, ZYG11B, TNKS2, AHNAK,
USP9X, KMT2E, ZRANB1, LMTK2, EPM2AIP1, MON2, JMJD1C, BOD1L1, ULK2, TRIM33, MACF1, ZNF800, WDFY3, TMCC1, DPP8, NHLRC2, PHC3, ELK4, EML4, PIKFYVE, SPIN1, DDX17, CSDE1, DENND11, AFF4,
PAN3, KMT2C, BCLAF1, DSTYK, SMARCA5, OFD1, SIKE1, KDM3B, USP42, TTN, STRN, NFATC3, MED23, UBR4, NCOR1, ARMCX5, USP34, SECISBP2L, CCDC146, PTBP3, SF3B1, SNRK, PRKAR1A, TARBP1, RBBP6,
SOS2, RBM12B, ATG2B, WDR35, XRN1, SLK, MTMR3, ZNF81, WDR26, ZNF615, ZNF655, SAXO6, LIMA1, SUN1, ICE1, BRAF, NFAT5, PIP4K2B, SPAG9, AMER1, CRTC3, PHLPP2, TMEM248, NAA16, PRR14L,
RPS6KB1, RAB30, TMEM123, KRIT1, ZNF12, GABPA, PCM1, PEX1, RBAK, INO80D, UBR3, EXOC6B, HECTD4, DYNC1H1, KAT6A, TUT4, SRPK2, BICRAL, TRIP12, ATRX, UBXN7, FNBP4, ANKRD18EP, YOD1, ANKRD40,
LCA5, ECPAS, SESTD1, HECTD1, EPB41L2, MKLN1, LRRC37A16P, ZBTB5, ITSN2, ROCK2, ATP11B, FCHSD2, SPOPL, DOP1A, FAM13B, ZFYVE16, RANBP2, CAMSAP2, ANKFY1, PPP6R3, ZNF17, ARID4B, EPC2, DZIP3, FPGT-TNNI3K,
CHD8, HYCC2, ZNF398, LMBR1, VPS13B, ASXL2, AC006978.6, PIK3R4, USP47, CENPC, BLTP1, FBXL17, ZMYM4, GIT2, CLCN5, PEAK1, DDX6, MUSK, CMTM4, MRTFB, SPEN, ZSCAN29, PKN2, ATP11C, NPEPPS,
FRS2, PLEKHM3, KIDINS220, LATS1, MTMR10, AP1G1, ZNF776, ANKIB1, PAXIP1, EEA1, FAABTP, TXNDC16, MAN1A2, ZNF331, ZFYVE9, USP38, ZNF510, ABI2, RALGAPA1, MPDZ, TBC1D5, ZBTB40, RUFY2, DAG1, ZNF280C,
UVSSA, SMC5, VPS13D, UBR2, CDC42BPA, TASOR2, KIF1B, TBC1D12, PTAR1, WRN, EIF4G3, NCKAP1, ATXN1L, CDK12, CMTR2, CCDC88A, TRRAP, ANKRD50, TRAPPC10, DDHD2, MARCHF8, PIK3C2A, TMEM245, ERCC6L2, BMS1P4
